# vulval precursor cell

Organism: Caenorhabditis elegans
Source: Alliance of Genome Resources curated wild-type expression

cell that has the potential to form structural part of a vulva.

Genes expressed here (76):
- arf-1 (ADP-ribosylation factor 1-like 2): (Nematoda Life Stage, in situ reporter) PMID:33566630
- cam-1 (Tyrosine-protein kinase receptor cam-1): (Nematoda Life Stage, in situ reporter) PMID:17942487
- cdc-42 (Cell division control protein 42 homolog): (Nematoda Life Stage, in situ reporter) PMID:26765257
- cdt-2 (WD_REPEATS_REGION domain-containing protein): (Nematoda Life Stage, in situ reporter) PMID:20977703; (Nematoda Life Stage, in situ reporter) PMID:24924309
- chd-3 (Chromodomain-helicase-DNA-binding protein 3 homolog): (Nematoda Life Stage, in situ reporter) PMID:11076750
- col-41 (Nematode cuticle collagen N-terminal domain-containing protein): (L3 larva Ce, in situ reporter) PMID:25711168
- cye-1 (G1/S-specific cyclin-E): (Nematoda Life Stage, in situ reporter) PMID:27475488
- daf-18 (Phosphatidylinositol 3,4,5-trisphosphate 3-phosphatase and dual-specificity protein phosphatase daf-18): (Nematoda Life Stage, in situ reporter) PMID:22916028
- din-1 (Daf-12-interacting protein 1): (Nematoda Life Stage, in situ reporter) PMID:15314028
- div-1 (DNA polymerase alpha subunit B): (L4 larva Ce, in situ reporter) PMID:29775245; (L3 larva Ce, in situ reporter) PMID:29775245
- egl-9 (Hypoxia-inducible factor prolyl hydroxylase): (L2 larva Ce, in situ reporter) PMID:31126994; (L3 larva Ce, in situ reporter) PMID:31126994
- eor-1 (C2H2-type domain-containing protein;Zinc finger protein): (Nematoda Life Stage, in situ reporter) PMID:20065070
- erm-1 (Moesin/ezrin/radixin homolog 1): (Nematoda Life Stage, in situ reporter) PMID:24785082
- fzr-1 (Fizzy-related protein homolog): (larva Ce, in situ reporter) PMID:25562820
- gck-2 (Mitogen-activated protein kinase kinase kinase kinase): (adult Ce, expression assay) PMID:30184501
- glp-1 (glp-1/Notch intracellular domain): (Nematoda Life Stage, in situ reporter) PMID:21549604
- gpa-4 (Guanine nucleotide-binding protein alpha-4 subunit): (Nematoda Life Stage, in situ reporter) PMID:34423282
- grh-1 (GRHL1/CP2 C-terminal domain-containing protein;Grainyhead-like protein 1 homolog;Grh/CP2 DB domain-containing protein): (larva Ce, expression assay) PMID:36688410
- hbl-1 (C2H2-type domain-containing protein;Hunchback-like protein): (Nematoda Life Stage, in situ reporter) PMID:20442418
- hpl-2 (Chromobox protein homolog hpl-2): (Nematoda Life Stage, in situ reporter) PMID:19064713
- hst-2 (Heparan sulfate 2-O-sulfotransferase hst-2): (Nematoda Life Stage, in situ reporter) PMID:15671174
- let-23 (Receptor tyrosine-protein kinase let-23;receptor protein-tyrosine kinase): (Nematoda Life Stage, expression assay) PMID:33526581
- let-60 (Ras protein let-60): (L3 larva Ce, expression assay) PMID:37692087
- let-7 (ncRNA): (L3 larva Ce, in situ reporter) PMID:25319259; (Nematoda Life Stage, in situ reporter) PMID:23201578
- lin-1 (ETS domain-containing protein): (Nematoda Life Stage, in situ reporter) PMID:21596897
- lin-10 (Protein lin-10): (L3 larva Ce, expression assay) PMID:33526581; (Nematoda Life Stage, in situ reporter) PMID:33566630
- lin-12 (lin-12/Notch intracellular domain): (Nematoda Life Stage, in situ reporter) PMID:32053105; (Nematoda Life Stage, in situ reporter) PMID:23341633
- lin-18 (Inactive tyrosine-protein kinase RYK): (Nematoda Life Stage, in situ reporter) PMID:32053105
- lin-2 (Protein lin-2): (L3 larva Ce, expression assay) PMID:33526581
- lin-31 (Protein lin-31): (Nematoda Life Stage, in situ reporter) PMID:23341633
- lin-35 (Retinoblastoma-like protein homolog lin-35): (Nematoda Life Stage, in situ reporter) PMID:15621535
- lin-39 (Homeobox protein lin-39): (Nematoda Life Stage, in situ reporter) PMID:16412617; (Nematoda Life Stage, in situ reporter) PMID:21177963
- lin-45 (Raf homolog serine/threonine-protein kinase): (Nematoda Life Stage, expression assay) PMID:37643243; (Nematoda Life Stage, in situ reporter) PMID:23154983
- lin-46 (MoeA N-terminal and linker domain-containing protein): (L4 larva Ce, expression assay) PMID:34496246; (L3 larva Ce, expression assay) PMID:34496246
- lin-7 (Protein lin-7 homolog): (L3 larva Ce, expression assay) PMID:33526581
- lnkn-1 (Protein linkin): (L4 larva Ce, in situ reporter) PMID:25437307; (adult Ce, in situ reporter) PMID:25437307; 1 more
- mab-10 (NAB transcription cofactor mab-10): (Nematoda Life Stage, in situ reporter) PMID:21862562; (Nematoda Life Stage, RNA in situ) PMID:21862562
- mcm-7 (DNA replication licensing factor MCM7): (Nematoda Life Stage, expression assay) PMID:35192608
- memo-1 (Protein MEMO1;Protein memo-1 homolog): (L4 larva Ce, in situ reporter) PMID:28085666
- mgrn-1 (RING-type E3 ubiquitin transferase): (Nematoda Life Stage, in situ reporter) PMID:24785082
- mir-237 (ncRNA): (L3 larva Ce, in situ reporter) PMID:16217741
- mir-34 (ncRNA): (Nematoda Life Stage, in situ reporter) PMID:27905558
- mir-71 (ncRNA): (Nematoda Life Stage, in situ reporter) PMID:22011579
- mir-84 (ncRNA): (Nematoda Life Stage, in situ reporter) PMID:17065234; (L3 larva Ce, in situ reporter) PMID:16217741
- mom-2 (Protein mom-2): (Nematoda Life Stage, in situ reporter) PMID:23879250
- myrf-1 (Myelin regulatory factor homolog 1, N-terminal): (Nematoda Life Stage, in situ reporter) PMID:21989027
- nhr-23 (Nuclear hormone receptor family member nhr-23): (L4.3 larva Ce, expression assay) PMID:37854098; (L4 larva Ce, expression assay) PMID:33060131
- nhr-25 (Nuclear hormone receptor family member nhr-25): (Nematoda Life Stage, in situ reporter) PMID:24348269
- nhr-85 (Nuclear hormone receptor family member nhr-85): (L4.2 larva Ce, expression assay) PMID:37927911; (L4.5 larva Ce, expression assay) PMID:37927911; 6 more
- nlp-26 (Neuropeptide-Like Protein): (L3 larva Ce, in situ reporter) PMID:32439759; (L2 larva Ce, in situ reporter) PMID:32439759
- pat-3 (Integrin beta pat-3): (Nematoda Life Stage, in situ reporter) PMID:32053105; (Nematoda Life Stage, in situ reporter) PMID:24924309
- plx-2 (Plexin-2): (Nematoda Life Stage, in situ reporter) PMID:15030761
- pmk-1 (Mitogen-activated protein kinase pmk-1): (Nematoda Life Stage, expression assay) PMID:30184501
- pmpl-1 (UPF0057 membrane protein F47B7.1): (adult Ce, in situ reporter) PMID:20226563; (larva Ce, in situ reporter) PMID:20226563
- pry-1 (Axin-like protein pry-1): (Nematoda Life Stage, in situ reporter) PMID:24569038
- puf-9 (PUM-HD domain-containing protein): (Nematoda Life Stage, in situ reporter) PMID:17412319
- ral-1 (small monomeric GTPase): (Nematoda Life Stage, in situ reporter) PMID:21238927; (Nematoda Life Stage, expression assay) PMID:30184501
- rap-1 (Ras-related protein Rap-1): (L3 larva Ce, expression assay) PMID:30257933
- rbr-2 (Lysine-specific demethylase rbr-2): (Nematoda Life Stage, in situ reporter) PMID:27578789
- rgl-1 (Ral guanine nucleotide dissociation stimulator-like 1): (L3 larva Ce, in situ reporter) PMID:31086367
- rol-3 (Protein roller-3): (Nematoda Life Stage, in situ reporter) PMID:23733356
- scc-1 (Sister chromatid cohesion protein 1): (Nematoda Life Stage, immunohistochemistry) PMID:12808038
- sft-4 (Surfeit locus protein 4 homolog): (Nematoda Life Stage, in situ reporter) PMID:24785082
- somi-1 (Zinc finger protein somi-1): (Nematoda Life Stage, immunohistochemistry) PMID:21979920; (Nematoda Life Stage, in situ reporter) PMID:21979920
- sra-9 (Serpentine receptor class alpha-9): (L3 larva Ce, expression assay) PMID:32439759
- such-1 (Suppressor of spindle checkpoint defect 1): (Nematoda Life Stage, in situ reporter) PMID:20944012
- tat-3 (Phospholipid-transporting ATPase): (Nematoda Life Stage, in situ reporter) PMID:18831765
- trd-1 (Tetratricopeptide repeat-containing protein trd-1): (Nematoda Life Stage, in situ reporter) PMID:25493563
- tsp-12 (Tetraspanin-12): (all stages Ce, expression assay) PMID:28068334
- tsp-14 (Tetraspanin-14): (Nematoda Life Stage, in situ reporter) PMID:35089916
- unc-11 (Phosphatidylinositol-binding clathrin assembly protein unc-11): (Nematoda Life Stage, expression assay) PMID:33937722
- unc-6 (Netrin unc-6): (Nematoda Life Stage, in situ reporter) PMID:20382828
- unc-62 (Homeobox protein unc-62): (Nematoda Life Stage, in situ reporter) PMID:20442418; (Nematoda Life Stage, in situ reporter) PMID:23586691; 1 more
- vab-23 (C4H2-type domain-containing protein): (Nematoda Life Stage, in situ reporter) PMID:21989912
- wts-1 (Serine/threonine-protein kinase WARTS homolog): (Nematoda Life Stage, in situ reporter) PMID:19605499
- xnp-1 (Transcriptional regulator ATRX homolog): (Nematoda Life Stage, in situ reporter) PMID:15649460

Further genes annotated to more specific terms (64):
sur-2, dre-1, atg-4.1, daf-12, dab-1, eor-2, mir-61, evl-20, cki-1, apr-1, smp-1, lin-25, chw-1, gon-14, bar-1, set-2, sur-5, ddb-1, ceh-20, wdr-5.1, lin-11, lin-36, egl-17, eps-8, mab-5,
ect-2, pak-1, let-765, cdf-1, lag-2, let-502, set-1, dpl-1, acds-10, dep-1, vrk-1, sem-4, egl-18, cki-2, dpy-22, sem-5, lip-1, sel-1, alg-1, dsl-1, mir-48, ref-2, lin-4, sop-3, lin-53,
sel-2, puf-8, plx-1, syg-2, sel-8, alx-1, osm-11, trr-1, let-418, set-16, apx-1, vav-1, lin-14, smo-1

Identifier: WBbt:0007809
Parent terms: is a blast cell
Child terms with annotated genes: P3.p hermaphrodite (62); P4.p hermaphrodite (62); P5.p hermaphrodite (70); P6.p hermaphrodite (71); P7.p hermaphrodite (71); P8.p hermaphrodite (63)
